methylated histone binding
Homo sapiens, Harmonizome dataset GO Molecular Function Annotations 2025

Interacting selectively and non-covalently with a histone protein in which a residue has been modified by methylation. Histones are any of a group of water-soluble proteins found in association with the DNA of plant and animal chromosomes. (Gene Ontology, GO_0035064)

Link: http://amigo.geneontology.org/amigo/term/GO:0035064
Set type: molecular function
Association: gene-molecular function associations from curated gene annotations
Measurement: association by literature curation

Genes (65):
- ATRX (ATRX chromatin remodeler)
- BPTF (bromodomain PHD finger transcription factor)
- CBX1 (chromobox 1)
- CBX2 (chromobox 2)
- CBX3 (chromobox 3)
- CBX5 (chromobox 5)
- CBX6 (chromobox 6)
- CBX8 (chromobox 8)
- CDY1 (chromodomain Y-linked 1)
- CDYL (chromodomain Y like)
- CHD1 (chromodomain helicase DNA binding protein 1)
- CHD8 (chromodomain helicase DNA binding protein 8)
- CXXC1 (CXXC finger protein 1)
- DPPA3 (developmental pluripotency associated 3)
- FMR1 (fragile X messenger ribonucleoprotein 1)
- GLYR1 (glyoxylate reductase 1 homolog)
- HDGFL2 (HDGF like 2)
- ING1 (inhibitor of growth family member 1)
- ING3 (inhibitor of growth family member 3)
- ING4 (inhibitor of growth family member 4)
- ING5 (inhibitor of growth family member 5)
- JMJD7 (jumonji domain containing 7)
- KDM7A (lysine demethylase 7A)
- KDM8 (lysine demethylase 8 (putative))
- KMT2E (lysine methyltransferase 2E (inactive))
- L3MBTL1 (L3MBTL histone methyl-lysine binding protein 1)
- L3MBTL2 (L3MBTL histone methyl-lysine binding protein 2)
- LRWD1 (leucine rich repeats and WD repeat domain containing 1)
- MBTD1 (mbt domain containing 1)
- MORC3 (MORC family CW-type zinc finger 3)
- MORC4 (MORC family CW-type zinc finger 4)
- MPHOSPH8 (M-phase phosphoprotein 8)
- MSH6 (mutS homolog 6)
- MSL3 (MSL complex subunit 3)
- MTF2 (metal response element binding transcription factor 2)
- NCAPD3 (non-SMC condensin II complex subunit D3)
- NCAPG2 (non-SMC condensin II complex subunit G2)
- PHF1 (PHD finger protein 1)
- PHF13 (PHD finger protein 13)
- PHF19 (PHD finger protein 19)
- PHF2 (PHD finger protein 2)
- PHF8 (PHD finger protein 8)
- PWWP2A (PWWP domain containing 2A)
- PYGO1 (pygopus family PHD finger 1)
- RAG2 (recombination activating 2)
- RRP8 (ribosomal RNA processing 8)
- SETD5 (SET domain containing 5)
- SGF29 (SAGA complex associated factor 29)
- SPIN2A (spindlin family member 2A)
- SPIN2B (spindlin family member 2B)
- SPIN3 (spindlin family member 3)
- SPIN4 (spindlin family member 4)
- SPNS1 (SPNS lysolipid transporter 1, lysophospholipid)
- SUZ12 (SUZ12 polycomb repressive complex 2 subunit)
- TDRD3 (tudor domain containing 3)
- TP53BP1 (tumor protein p53 binding protein 1)
- TRIM24 (tripartite motif containing 24)
- UHRF1 (ubiquitin like with PHD and ring finger domains 1)
- WDR5 (WD repeat domain 5)
- ZCWPW1 (zinc finger CW-type and PWWP domain containing 1)
- ZCWPW2 (zinc finger CW-type and PWWP domain containing 2)
- ZMYND11 (zinc finger MYND-type containing 11)
- ZMYND8 (zinc finger MYND-type containing 8)
- ZZEF1 (zinc finger ZZ-type and EF-hand domain containing 1)
- ZZZ3 (zinc finger ZZ-type containing 3)
